Compound: PD233007
Species: Homo sapiens
Database: Probes & Drugs

Targets (8):
- FBXO3 (F-box protein 3): biochemical pActivity 4.8
- KMT2A (lysine methyltransferase 2A): biochemical pActivity 4.35
- MAPT (microtubule associated protein tau): biochemical pActivity 4.47
- POLB (DNA polymerase beta): biochemical pActivity 4.42
- ALDH1A1 (aldehyde dehydrogenase 1 family member A1): biochemical pActivity 4.45
- MEN1 (menin 1): biochemical pActivity 4.55
- FFP: biochemical pActivity 4.2
- L3MBTL1 (L3MBTL histone methyl-lysine binding protein 1): biochemical pActivity 4.4
